Organism: Homo sapiens
Source: miEAA, miRPathDB GO Biological process mature

microRNAs (2):
- hsa-miR-199a-3p
- hsa-miR-200a-3p

microRNA set: primitive streak formation
